Organism: Homo sapiens
Source: miEAA, NPInter precursor

microRNAs (3):
hsa-mir-150, hsa-mir-320a, hsa-mir-216b

microRNA set: C2CD5
